MLH1
Homo sapiens, Harmonizome dataset Pathway Commons Protein-Protein Interactions

mutL homolog 1. This gene was identified as a locus frequently mutated in hereditary nonpolyposis colon cancer (HNPCC). It is a human homolog of the E. coli DNA mismatch repair gene mutL, consistent with the characteristic alterations in microsatellite sequences (RER+phenotype) found in HNPCC. Alternative splicing results in multiple transcript variants encoding distinct isoforms. Additional transcript variants have been described, but their full-length natures have not been determined.[provided by RefSeq, Nov 2009] (NCBI Entrez Gene Database, 4292)

Link: http://www.ncbi.nlm.nih.gov/gene/4292
Set type: interacting protein
Association: protein-protein associations from low-throughput or high-throughput protein-protein interaction data
Measurement: association by data aggregation

Genes (657):
MYC, ACER3, GATAD2B, ACO2, DDX1, LIMS1, SF3A3, SRSF6, MED4, RING1, RAD9A, LGALS4, CUL1, ZC3H11A, TPRG1L, CPSF4, RPS6KA4, POLD1, HDAC1, YLPM1, PURA, PNN, CDKN2AIP, HSP90AB1, ARFGEF2,
ATAD3B, DNM2, KIF2C, XRN1, POLH, SEC23B, FYTTD1, CCT8, PABPC1, COPB1, EIF3E, NCAPG, EXOC5, NUDC, SNRNP70, SEH1L, TMSB4X, ENAH, ORC4, ASS1, VASP, GULP1, DSP, MSH4, RPL19,
MYL6, DDX19A, MATR3, LDLRAP1, DDX23, TAF9, USP39, NUP37, GCN1, TARDBP, SERPINF1, PSMD1, FANCI, U2AF1, PPP1CA, APRT, RPLP0, PSD3, SMARCC2, NCAPD2, GSTP1, ABCF3, RADX, KIF11, U2SURP,
UBOX5, MORF4L2, CUTA, EXOC1, GTF3C1, SRSF5, CHERP, GTF3C4, ELAVL1, SF3B3, SLC25A23, GABARAP, BCL7C, BTAF1, HNRNPC, BABAM1, PLEC, INTS12, TRAP1, DDX21, NT5C3B, ANXA2, ARAP1, CCT4, PKN2,
COPB2, SMC3, SF3B1, RBM14, EHD4, THRAP3, HNRNPA3, GEMIN4, KTI12, MAP2K3, KMT2D, DHX9, DYNC1LI2, PTPRH, CHEK1, ILK, IQGAP1, HSPD1, MRE11, MLH3, HNRNPH1, PSMC6, PSMC4, PKP3, CDK12,
UPF1, ACTR2, DCTN1, KIF27, SRSF3, SRSF11, EEF1A1, THOC1, RPL36, METTL13, CCNB1, BUB1, DDX19B, CTNNA1, MSH3, TRIM23, HNRNPA1, ACTG2, TMPO, LRRC47, KHDRBS1, SNW1, FUS, ARF5, ETV6,
EXOC2, NFIC, CHD3, PMS1, SYNCRIP, SNRNP200, SHOC2, PABPN1, RPL3, HLTF, RIOK1, EIF2A, FSCN1, TAF1, CSTF3, COPS3, ABHD16A, NELFCD, FHOD1, BRD8, TUBB1, POLE, WDR33, HNRNPA2B1, SMARCD1,
HNRNPU, HNRNPK, CDC23, HNRNPM, THOC2, DNAJC13, RBM4, DEPDC7, DHX15, MBD3, ACTL6A, PAXIP1, MAP2K7, NELFB, AMOT, HTATSF1, PPP3CB, ABCF1, AURKB, AP3B1, BUB1B, NR2F2, PUM2, PELP1, FASN,
NACC1, ANAPC1, RUVBL2, KIF4A, UCHL5, RBBP5, DIAPH3, SEPTIN9, TXN, DMAP1, CKAP5, PMS2, SMN2, BRIP1, HNRNPAB, PIK3R4, UBE2N, RPL31, TUBB, ARHGEF2, ANLN, RANBP2, PSMC1, RCOR1, INTS3,
RPS2, RPL8, MAP2K2, PHGDH, ARF4, PPP2R1B, SPTBN1, FBXO32, NUF2, MTA2, WDR18, ACTB, SRP72, KPNA2, OXSR1, SYMPK, ILF2, SUGT1, EEF2, SPTAN1, SNRNP40, RPS16, ACIN1, PARVB, FLNB,
MSH2, VPS51, RPL23A, TAGLN, KIFBP, PCBP2, NIBAN2, DOCK2, YY1, HBS1L, DDX5, GSPT1, CKAP4, TLN1, PRPF8, CPNE3, BRCA1, CHD7, AFG2B, SMARCA5, NSF, NBN, MAGED2, BLM, E2F1,
RTCB, ANXA6, EIF3L, SUPV3L1, HSP90AA1, SMARCB1, PWP1, SRP54, DIDO1, CLIC1, SMARCC1, RAD21, SRSF2, LRWD1, TUFM, RPL4, PPP2R2D, RPS19, POLR2A, DNAJA1, DOCK7, HNF4A, PCNA, PARP12, PLPP2,
RBM45, RBM10, SMCHD1, CSK, PTP4A2, WAPL, RBM15, PRKDC, IPO9, GTF3C2, MLKL, DDX3X, SRRM2, PAK4, MAP2K6, RIF1, TUBGCP2, FAN1, COPS6, NUP155, POGZ, HNRNPR, SKIC8, ZNF638, CDK3,
DDX39A, FANCA, PTGDS, ATP5F1A, UBA5, ABCC3, CCT7, LRRC40, XRN2, MBD4, DDX39B, DCTN2, PDLIM7, RFC3, SRSF7, EXOC3, UBB, NOLC1, SND1, U2AF2, SMARCA2, PSMD3, TUBB3, EHD1, SQSTM1,
YWHAZ, HNRNPD, EPS8L2, PTBP1, NONO, IGKC, PRPF40A, SEC31B, CCT5, RAD23B, PIK3C2A, RFC1, PSMC2, DNM1L, HNRNPF, NSUN5, ATRX, RFC4, FLNC, CCT2, ANXA7, ETF1, GNA14, POLR1C, RUVBL1,
CDK9, BAZ1A, EXOC4, DPF2, LUC7L2, SMC2, CDC5L, COPS5, RAD18, ARCN1, TRUB1, CBY2, EIF4A1, SMARCAD1, PICALM, CTSB, TUBG1, CAPN5, CCT3, NDFIP2, ELP6, RPL22, TXN2, DOCK1, SRP68,
EIF3I, ARHGEF1, G3BP2, USP48, RAD50, CCT6A, DES, UPF2, STAG1, PPP2R2A, TUBA3E, SETX, NUCLEOLIN, SEC61A1, CDC73, TAOK1, TUBA4A, STAP2, CHD4, TBL1XR1, SNRPB2, NIPBL, EXOSC10, CKB, PBRM1,
NDUFS8, CPSF2, MSH6, FRMD6, PCF11, GSDME, HSPA8, INTS13, DDX47, RPS14, PARVA, AFG2A, CPSF3, RFC2, RANGAP1, TAF12, PSMD13, HDAC2, PDCD6IP, PARP4, EIF2S1, FERMT1, EXOSC6, EIF2S3, SFPQ,
NDC80, DIAPH1, SELENBP1, SMC4, AURKA, CHD1L, NDRG1, EFTUD2, FCGBP, SMC1A, KDM1A, TWF1, TP73, CPSF7, ADNP, SART1, CNOT1, SHROOM3, ROCK2, PYGB, POLR2E, CDK1, RAPGEFL1, ATR, HSPA12A,
SNRPD3, EIF5B, PSMD2, CDC16, HIRA, PSMC5, FIP1L1, CAPZA1, RPL7A, NCF4, NUP153, DYNC1H1, UBE2Q1, ILF3, EPPK1, BZW2, HSD17B3, KPNA1, IL20RA, PSMD12, ARAF, PSMC3, COPG1, IPO5, CLP1,
EEF1G, CCNT1, ORC3, CTTN, PFKP, EXO1, LMNA, RRBP1, TUBB4B, DDX17, EIF4A3, PLK1, HSP90B1, CAB39L, UBE2M, VIM, GTPBP4, RBMX, KPNB1, TRIP13, RBBP7, HIP1R, YWHAE, TCP1, SF3B4,
UBL4A, TIAL1, SNUPN, MVP, PPP2R2B, XRCC6, NCOR2, ZER1, TRIM28, RPS18, RACGAP1, DHX8, BCAS2, TSG101, RPS6KB2, GTF2I, SRSF1, RFC5, PFKM, ALDOA, PLRG1, INTS1, CHD8, MORF4L1, UNC45A,
SRRM1, VPS33B, SF3A1, GTF3C3, PRKAG1, PRPF6, ACTR1A, GATAD2A, WIZ, YTHDC2, HSPB1, COPA, RALY, FANCG, BARD1, FEN1, EIF3G, TOX4, AP2B1, FANCD2, IK, RPS3, OLA1, NR2C2, BZW1,
ZNF326, MAD1L1, API5, RBM17, ATF2, HNRNPA0, VRK1, BUB3, ORC2, APBB1IP, YBX3, RAE1, TRIM29, UBAP2L, SCYL2, MYO15B, EIF2S2, AP1B1, SF3B2, AHNAK, CASP3, NR2F6, DDX42, PRPF19, DDX46,
NCOR1, COPG2, HDLBP, HELLS, RPA1, RPS25, CSE1L, ATAD3A, RPS5, RBM39, EIF3H, EXOC7, EIF4G2, CPSF1, SEPTIN7, PPP3CC, PSMD11, BRIX1, MDN1, NCAPH, CAPG, TTK, PAK1, ATM, MYH9,
RPL13, AIFM1, UBC, SRP19, ARID1A, XPO6, HSPA5, FUBP1, SPRTN, EBNA1BP2, CAND1, PPP2R1A, TRIP12, RPL12, MMS19, RNF2, BCLAF1, VAMP8, SMARCE1, TUBGCP3, PUF60, AGR2, DRG1, WDR5, CDC27,
KIF21A, EEFSEC, BACH1, ACTG1, AQR, MUC2, DDX41
